# protein localization to cleavage furrow

Organism: Mus musculus
Source: Gene Ontology annotations
Aspect: biological process
Evidence codes: IEA electronic annotation; ISO sequence orthology

A process in which a protein is transported to, or maintained in, a location within a cleavage furrow.

Genes annotated directly (3):
- Arf6 (ARF GTPase 6): acts upstream of or within, ISO | involved in, IEA; ISO
- Rab11a (RAB11A, member RAS oncogene family): acts upstream of or within, ISO
- Rab11fip3 (RAB11 family interacting protein 3 (class II)): involved in, IEA; ISO

Identifier: GO:1905345
Synonyms: protein localisation in cleavage furrow; protein localisation to cleavage furrow; protein localization in cleavage furrow
Parent terms: is a protein localization to membrane; is a protein localization to cell division site; is a protein localization to cell periphery
